Set: COF1
Organism: Saccharomyces cerevisiae
Source: YeastEnrichr library PPI Hubs BioGRID 2018
Set type: interaction partners of the named gene

Genes (55):
ACT1, AIP1, AIP5, APP1, BEM1, BFR1, BNI1, BPT1, BUD20, BUD6, CCP1, CKS1, CMD1, COF1, CRN1, CYR1, DHH1, DIA2, GCN1, GRR1, IFA38, KAP114, LAS17, LSM1, MYO1,
NAB2, NFT1, OTU1, PHO81, PUF3, PUS2, RAD23, REX2, RIC1, RPN1, RPN10, RPN11, RPT5, SAM50, SEN15, SKP1, SLF1, SMC1, SRO9, SRV2, SSB2, TEM1, TOS3, TPM1, UBP13,
UBP3, ULP1, YBT1, YCF1, YKR104W
